# GTPase binding

Organism: Gallus gallus
Source: Gene Ontology annotations
Aspect: molecular function
Evidence codes: IBA biological aspect of ancestor; IEA electronic annotation

Binding to a GTPase, any enzyme that catalyzes the hydrolysis of GTP.

Genes annotated directly (2):
- RADIL (Rap associating with DIL domain): enables, IBA
- A0A8V0YNU4: enables, IBA

Genes annotated directly: enables, IEA (21):
- RRAGC (Ras related GTP binding C)
- SPTBN1 (spectrin beta, non-erythrocytic 1)
- FNBP1L (formin binding protein 1 like)
- GNB1 (G protein subunit beta 1)
- EPRS (glutamyl-prolyl-tRNA synthetase)
- AMBRA1 (autophagy and beclin 1 regulator 1)
- BECN1 (beclin 1)
- ARHGAP19 (Rho GTPase activating protein 19)
- MARCHF5 (membrane associated ring-CH-type finger 5)
- LAMTOR1 (late endosomal/lysosomal adaptor, MAPK and MTOR activator 1)
- GNB3 (G protein subunit beta 3)
- PREB (prolactin regulatory element binding)
- IARS (isoleucyl-tRNA synthetase)
- POU4F1 (POU class 4 homeobox 1)
- RRAGD (Ras-related GTP binding D)
- GOLGA4 (golgin A4)
- ULK1 (unc-51 like autophagy activating kinase 1)
- STOML2 (stomatin like 2)
- YBX1 (Y-box binding protein 1)
- ATG14 (autophagy related 14)
- BNIP3 (BCL2 interacting protein 3)

Further genes annotated to more specific terms (196):
A0A8V0ZBQ3, A0A8V0ZMJ5, ABCA1, ACAP2, AKAP13, ALS2, ALS2L, ANKFY1, ANKRD27, AP1G1, AP3M1, ARHGDIB, ARHGEF16, ARHGEF2, BICD1, BICDL1, C15orf62, C9orf72, CAV1, CCDC186, CDC42EP1, CDC42EP2, CDC42EP3, CDC42EP4, CDC42SE1,
CDC42SE2, CIB1, CSE1L, CYFIP1, CYFIP2, CYRIA, DAAM1, DAAM2, DENND10, DENND1A, DENND1B, DENND5A, DENND5B, DEPDC5, DGKI, DIAPH2, DIAPH3, DNM1L, DOCK2, DOCK2B, DOCK3, DOCK4, DOCK5, DOCK7, ECT2,
EHBP1, EHBP1L1, EVI5, EVI5L, EXOC2, EXOC5, EXOC8, EXPH5, FAM49B, FMNL1, FMNL2, GAPVD1, GARRE1, GAS8, GGA1, GGA2, GGA3, GIT1, GOLGA5, HACE1, HPS4, HPS6, IFT20, INF2, IPO11,
IPO13, IPO7, IPO8, IPO9, IQGAP2, IQGAP3, KNTC1, KPNB1, LOC100859848, LOC107049717, LOC419677, LOC423110, LRRK2, LZTR1, MAPKAP1, MICALL1, MICALL2, MLPH, MTSS1L, MYCBP2, MYO1C, MYO9B, MYRIP, NCF2, NCKAP1,
NDRG1, NGFR, NOX1, NOXA1, NUTF2, OCRL, PAK1, PAK2, PEX5L, PICALM, PIH1D2, PKN2, PKN3, PLCE1, PLEKHG1, PLEKHG3, PRKCH, RAB11FIP1, RAB11FIP2, RAB11FIP3, RAB11FIP4, RAB11FIP5, RAB34, RAB3GAP2, RAB7L1,
RAB8A, RABGAP1, RABGAP1L, RAF1, RALBP1, RANBP10, RANGAP1, RAP1GAP1, RAPGEF6, RASGRP3, RASSF1, RBSN, RCC1, RCC2, RHOBTB3, RIC1, RILP, RILPL1, RILPL2, RIMS1, RIMS2, RIMS3, RIMS4, RIN2, RIN3,
RNF152, RNF41, ROCK1, ROCK2, RPH3A, RPH3AL, RPTOR, RTKN, RUSC2, SGSM1, SGSM2, SGSM3, SIKE1, SORL1, SRGAP1, SRGAP2, STRIP1, SYTL1, SYTL2, SYTL2L, SYTL3, SYTL4, SYTL5, TBC1D10A, TBC1D13,
TBC1D20, TBC1D2B, TBC1D30, TBC1D7, TNPO1, TNPO3, TRIP11, TSC2, UNC13D, USP33, USP6NL, VPS9D1, WDR44, WHAMM, XPO1, XPO4, XPO5, XPO6, XPO7, XPOT, YIPF1

Identifier: GO:0051020
Parent terms: is a enzyme binding
Child terms with annotated genes: small GTPase binding (198)
